Organism: Homo sapiens
Source: Enrichr library BioPlex 2017
Set type: proteins that physically interact with the named protein or belong to its complex
Resource: http://bioplex.hms.harvard.edu/

Genes (55):
SULT2B1, KLK10, IGHG2, RPS2, CALML3, EVPL, PKP3, TREX2, NCCRP1, CASP14, RBM4B, SDR9C7, RPL30, SBSN, PKP1, LGALSL, PPL, ME1, ARG1, MYH14, MECP2, SERPINB5, ASPRV1, YOD1, POF1B,
DMKN, CALML5, LGALS3, KPRP, TRIM29, GPATCH4, DGCR8, LGALS7B, RAB5B, FLG, RNASE7, ACP3, SERPINB2, IL1RN, LYPLA1, NEFH, SERPINA12, PYCARD, EPPK1, KLK7, CNBP, SART3, ENDOU, IVL, HAL,
RPL18, CRABP2, CST6, SERPINB8, CRYAB

Set: FCF1
